# Chronic pelvic pain of female

Organism: Homo sapiens
Source: DisGeNET, all sources
Class: Sign or Symptom

Score below 0.1, mostly text-mined (15):
- VEGFA (vascular endothelial growth factor A)
- ACR (acrosin)
- AMBP (alpha-1-microglobulin/bikunin precursor)
- AOAH (acyloxyacyl hydrolase)
- CPOX (coproporphyrinogen oxidase)
- CYP19A1 (cytochrome P450 family 19 subfamily A member 1)
- DLX5 (distal-less homeobox 5)
- ATN1 (atrophin 1)
- HRC (histidine rich calcium binding protein)
- PIK3CG (phosphatidylinositol-4,5-bisphosphate 3-kinase catalytic subunit gamma)
- PTPN6 (protein tyrosine phosphatase non-receptor type 6)
- VIP (vasoactive intestinal peptide)
- TRPV1 (transient receptor potential cation channel subfamily V member 1)
- PDE5A (phosphodiesterase 5A)
- NLRP3 (NLR family pyrin domain containing 3)

UMLS: C0404484
